GO term: FMN binding
Species: Aspergillus nidulans FGSC A4
Database: Gene Ontology annotations
Description: Binding to flavin mono nucleotide. Flavin mono nucleotide (FMN) is the coenzyme or the prosthetic group of various flavoprotein oxidoreductase enzymes.
Identifier: GO:0010181
Synonyms: flavin mononucleotide binding
Parent terms: is a ribonucleotide binding; is a anion binding
Aspect: molecular function
Evidence codes: IBA biological aspect of ancestor; IEA electronic annotation

Genes annotated directly: enables, IEA (28):
- ANIA_10290 (pyridoxamine-phosphate oxidase PDX3)
- ANIA_07600 (sulfite reductase (NADPH) subunit beta)
- ANIA_06167 (uncharacterized protein)
- ANIA_09014 (alpha-hydroxy-acid oxidizing protein)
- frdA (putative FAD dependent oxidoreductase)
- ANIA_05629 (NADH-quinone oxidoreductase subunit ndiA)
- ANIA_04145 (uncharacterized protein)
- ANIA_08744 (lactate 2-monooxygenase)
- ANIA_09044 (uncharacterized protein)
- ANIA_02682 (alkene reductase)
- ANIA_07162 (flavin reductase family protein)
- ANIA_00876 (flavin reductase family protein)
- ANIA_08587 (lactate 2-monooxygenase)
- osm1 (putative fumarate reductase Osm1)
- ANIA_06753 (NADH:flavin oxidoreductase/NADH oxidase)
- ANIA_07922 (flavin reductase family protein)
- ANIA_01882 (NADH:flavin oxidoreductase/NADH oxidase)
- hxnT
- ANIA_03596 (flavin reductase family protein)
- ANIA_07055 (uncharacterized protein)
- pst2 (putative NADH-quinone oxidoreductase Pst2)
- ANIA_09345 (alkene reductase)
- ANIA_05134 (glutamate synthase (NADH))
- ANIA_00212 (uncharacterized protein)
- ANIA_00330 (NADH:flavin oxidoreductase/NADH oxidase)
- ANIA_04421 (L-lactate dehydrogenase)
- ANIA_05228 (alkene reductase)
- ANIA_00502 (flavodoxin and radical SAM domain protein)

Genes annotated directly: enables, IBA (4):
ANIA_01752, ANIA_01767, ANIA_02042, ANIA_04305

Genes annotated directly: enables, IBA; IEA (4):
- ANIA_05838 (NADPH cytochrome P450 oxidoreductase family protein)
- ANIA_06835 (protein CYP505A8)
- cprA (NADPH--hemoprotein reductase cprA)
- tah18 (NAPDH-dependent diflavin reductase)
